PMC3470785-NIHMS377161-supplement-14.pdf-115-KLF6 KLF6
Homo sapiens, Enrichr library Rummagene transcription factors

Study: PMC3470785
Set type: gene sets mined from supplementary tables of open-access papers
Resource: https://rummagene.com/

Genes (26):
- CALCOCO1 (calcium binding and coiled-coil domain 1)
- PINK1 (PTEN induced kinase 1)
- UCP2 (uncoupling protein 2)
- SYNCRIP (synaptotagmin binding cytoplasmic RNA interacting protein)
- KPNB1 (karyopherin subunit beta 1)
- PYHIN1 (pyrin and HIN domain family member 1)
- RBM10 (RNA binding motif protein 10)
- PPIG (peptidylprolyl isomerase G)
- ANAPC13 (anaphase promoting complex subunit 13)
- STAG2 (STAG2 cohesin complex component)
- MAGED1 (MAGE family member D1)
- KRT8 (keratin 8)
- CIAPIN1 (cytokine induced apoptosis inhibitor 1)
- COPS7A (COP9 signalosome subunit 7A)
- NDUFA9 (NADH:ubiquinone oxidoreductase subunit A9)
- KDM2A (lysine demethylase 2A)
- CRIP2 (cysteine rich protein 2)
- ESD (esterase D)
- RSRP1 (arginine and serine rich protein 1)
- HNRNPH3 (heterogeneous nuclear ribonucleoprotein H3)
- TUBB4B (tubulin beta 4B class IVb)
- TCF12 (transcription factor 12)
- STAT3 (signal transducer and activator of transcription 3)
- UBC (ubiquitin C)
- MNDA (myeloid cell nuclear differentiation antigen)
- TRIO (trio Rho guanine nucleotide exchange factor)
